# lower jaw incisor dental follicle

Organism: Mus musculus
Source: Alliance of Genome Resources curated wild-type expression
Aspect: anatomical structure

Genes expressed here (15):
- Axin2 (axin 2): (TS24, RNA in situ) PMID:19806668; (TS26, RNA in situ) PMID:19806668
- Bcl11b (B cell leukemia/lymphoma 11B): (TS24, immunohistochemistry) PMID:22629441; (TS26, immunohistochemistry) PMID:22629441; 2 more
- Dact1 (dishevelled-binding antagonist of beta-catenin 1): (TS22, RNA in situ) PMID:20170752
- Dkk2 (dickkopf WNT signaling pathway inhibitor 2): (TS26, RNA in situ) PMID:19806668; (TS24, RNA in situ) PMID:19806668
- Dkk3 (dickkopf WNT signaling pathway inhibitor 3): (TS26, RNA in situ) PMID:19806668; (TS24, RNA in situ) PMID:19806668
- Inhba (inhibin beta-A): (TS24, RNA in situ) PMID:22629441; (TS26, RNA in situ) PMID:22629441
- Lef1 (lymphoid enhancer binding factor 1): (TS26, RNA in situ) PMID:19806668; (TS24, RNA in situ) PMID:19806668
- Msx1 (msh homeobox 1): (TS26, RNA in situ) PMID:1358591; (TS24, RNA in situ) PMID:1358591
- Pdlim7 (PDZ and LIM domain 7): (TS22, immunohistochemistry) PMID:20706776
- Sdc1 (syndecan 1): (TS22, RNA in situ) PMID:32220631
- Sdc2 (syndecan 2): (TS23, immunohistochemistry) PMID:32220631
- Tcf7 (transcription factor 7, T cell specific): (TS24, RNA in situ) PMID:19806668; (TS26, RNA in situ) PMID:19806668
- Wnt11 (WNT family member 11): (TS24, RNA in situ) PMID:19806668
- Wnt5a (WNT family member 5A): (TS24, RNA in situ) PMID:19806668; (TS26, RNA in situ) PMID:19806668
- Wnt7b (WNT family member 7B): (TS26, RNA in situ) PMID:19806668

Identifier: EMAPA:35517
Parent terms: part of lower jaw incisor
